# lateral plate mesoderm

Organism: Mus musculus
Source: Alliance of Genome Resources curated wild-type expression
Aspect: anatomical structure

Genes expressed here (135):
- Meox1 (mesenchyme homeobox 1): (TS13, RNA in situ) PMID:1363541; (TS13, immunohistochemistry) PMID:8069909
- Lhx1 (LIM homeobox protein 1): (TS12, knock-in reporter) PMID:26494787; (TS12, RNA in situ) PMID:10864462; 3 more
- Taf10 (TATA-box binding protein associated factor 10): (TS13, immunohistochemistry) PMID:28893950
- Sp5 (trans-acting transcription factor 5): (TS13, RNA in situ) PMID:11071760
- Fkbp1a (FK506 binding protein 1a): (TS13, RNA in situ) PMID:20487527
- Meox2 (mesenchyme homeobox 2): (TS11, immunohistochemistry) PMID:9118475
- Olfml3 (olfactomedin-like 3): (TS13, knock-in reporter) PMID:16172977; (TS12, knock-in reporter) PMID:16172977
- Foxf1 (forkhead box F1): (TS13, RNA in situ) PMID:14745957; (TS13, RNA in situ) PMID:11124112; 6 more
- Amfr (autocrine motility factor receptor): (TS13, RNA in situ) PMID:18537943
- Tuba1a (tubulin, alpha 1A): (TS13, RNA in situ) PMID:20487527
- Foxf2 (forkhead box F2): (TS13, RNA in situ) PMID:14745957
- Fgf10 (fibroblast growth factor 10): (TS12, RNA in situ) PMID:42281473
- Lmx1b (LIM homeobox transcription factor 1 beta): (TS13, RNA in situ) PMID:9362463
- Tgfb2 (transforming growth factor, beta 2): (TS13, RNA in situ) PMID:7687212
- Tle3 (transducin-like enhancer of split 3): (TS12, RNA in situ) PMID:8892234; (TS12, RNA in situ) PMID:8989517
- Hoxc10 (homeobox C10): (TS13, RNA in situ) PMID:24651482
- Irx3 (Iroquois related homeobox 3): (TS13, knock-in reporter) PMID:24726282; (TS12, RNA in situ) PMID:11124112
- Epha2 (Eph receptor A2): (TS12, RNA in situ) PMID:7918100; (TS13, RNA in situ) PMID:7918100
- Meis2 (Meis homeobox 2): (TS12, RNA in situ) PMID:9337137
- Carm1 (coactivator-associated arginine methyltransferase 1): (TS13, RNA in situ) PMID:11713257
- Lefty1 (left right determination factor 1): (TS12, RNA in situ) PMID:10964471; (TS12, RNA in situ) PMID:9466889; 11 more
- Scrib (scribbled planar cell polarity): (TS13, RNA in situ) PMID:12499390
- Col2a1 (collagen, type II, alpha 1): (TS13, RNA in situ) PMID:8405667
- Flrt3 (fibronectin leucine rich transmembrane protein 3): (TS13, RNA in situ) PMID:18448090
- Aldh1a2 (aldehyde dehydrogenase family 1, subfamily A2): (TS12, immunohistochemistry) PMID:13129847; (TS12, RNA in situ) PMID:13129847; 1 more
- Rspo1 (R-spondin 1): (TS13, RNA in situ) PMID:17035101
- Msx2 (msh homeobox 2): (TS13, RNA in situ) PMID:16894609
- F10 (coagulation factor X): (TS13, RNA in situ) PMID:20487527
- Lefty2 (left-right determination factor 2): (TS11, RNA in situ) PMID:22698281; (TS13, RNA in situ) PMID:10411502; 30 more
- Foxh1 (forkhead box H1): (TS12, RNA in situ) PMID:10678167
- Bmp2 (bone morphogenetic protein 2): (TS12, RNA in situ) PMID:19393343; (TS12, RNA in situ) PMID:18697220
- Fgfr2 (fibroblast growth factor receptor 2): (TS13, RNA in situ) PMID:8393815
- Cdh3 (cadherin 3): (TS12, immunohistochemistry) PMID:3539943
- Lemd3 (LEM domain containing 3): (TS12, RNA in situ) PMID:18697220; (TS12, knock-in reporter) PMID:18697220
- Hoxd1 (homeobox D1): (TS13, RNA in situ) PMID:1356009; (TS13, RNA in situ) PMID:11731253
- Kdr (kinase insert domain protein receptor): (TS12, RNA in situ) PMID:9486531
- Foxc1 (forkhead box C1): (TS13, RNA in situ) PMID:8375339
- Bmpr1a (bone morphogenetic protein receptor, type 1A): (TS12, RNA in situ) PMID:19393343
- Gtf2ird1 (general transcription factor II I repeat domain-containing 1): (TS13, immunohistochemistry) PMID:12971990
- Phlda2 (pleckstrin homology like domain, family A, member 2): (TS12, RNA in situ) PMID:12141432; (TS13, RNA in situ) PMID:17683524; 1 more
- Notch2 (notch 2): (TS12, RNA in situ) PMID:8645602
- Msx1 (msh homeobox 1): (TS12, RNA in situ) PMID:1353971; (TS13, RNA in situ) PMID:7915533
- Lix1 (limb and CNS expressed 1): (TS13, RNA in situ) PMID:12638132
- Gata6 (GATA binding protein 6): (TS12, knock-in reporter) PMID:9895320
- Aqp3 (aquaporin 3): (TS13, RNA in situ) PMID:20487527
- Vasn (vasorin): (TS13, RNA in situ) PMID:22426063; (TS13, knock-in reporter) PMID:22426063
- Gpc3 (glypican 3): (TS13, RNA in situ) PMID:17107664
- Olfm1 (olfactomedin 1): (TS12, RNA in situ) PMID:12385760
- Tead1 (TEA domain family member 1): (TS13, immunohistochemistry) PMID:19004856
- Etv5 (ets variant 5): (TS12, RNA in situ) PMID:11578874
- Ablim1 (actin-binding LIM protein 1): (TS11, RNA in situ) PMID:20487527; (TS12, RNA in situ) PMID:20487527; 1 more
- Oaz1 (ornithine decarboxylase antizyme 1): (TS13, RNA in situ) PMID:20487527
- Bmp7 (bone morphogenetic protein 7): (TS12, RNA in situ) PMID:15843411; (TS13, RNA in situ) PMID:10079236; 1 more
- Pitx1 (paired-like homeodomain transcription factor 1): (TS13, immunohistochemistry) PMID:12441290
- Zeb1 (zinc finger E-box binding homeobox 1): (TS12, RNA in situ) PMID:9389660
- Hoxc8 (homeobox C8): (TS13, knock-in reporter) PMID:9486801; (TS13, RNA in situ) PMID:15674821; 3 more
- Hoxc6 (homeobox C6): (TS13, RNA in situ) PMID:24651482
- Fendrr (Foxf1 adjacent non-coding developmental regulatory RNA): (TS12, RNA in situ) PMID:23369715
- Bmp4 (bone morphogenetic protein 4): (TS13, RNA in situ) PMID:15196959; (TS13, RNA in situ) PMID:19393343; 4 more
- Crabp1 (cellular retinoic acid binding protein I): (TS12, RNA in situ) PMID:8075432; (TS12, RNA in situ) PMID:1849812; 2 more
- Hand2 (heart and neural crest derivatives expressed 2): (TS12, RNA in situ) PMID:8533092; (TS13, RNA in situ) PMID:10804186
- Hand1 (heart and neural crest derivatives expressed 1): (TS12, knock-in reporter) PMID:11784028; (TS13, RNA in situ) PMID:7649392; 3 more
- Glis1 (GLIS family zinc finger 1): (TS12, RNA in situ) PMID:12042312
- Mcc (mutated in colorectal cancers): (TS13, knock-in reporter) PMID:22016184
- Ctsl (cathepsin L): (TS13, RNA in situ) PMID:20487527
- Hoxd4 (homeobox D4): (TS13, RNA in situ) PMID:2576400
- Lrrtm4 (leucine rich repeat transmembrane neuronal 4): (TS13, RNA in situ) PMID:16860615
- Pitx2 (paired-like homeodomain transcription factor 2): (TS12, RNA in situ) PMID:10220415; (TS12, RNA in situ) PMID:18697220; 43 more
- Efna1 (ephrin A1): (TS12, RNA in situ) PMID:8903354
- Cited2 (Cbp/p300-interacting transactivator, with Glu/Asp-rich carboxy-terminal domain, 2): (TS11, knock-in reporter) PMID:21224256
- Twsg1 (twisted gastrulation BMP signaling modulator 1): (TS12, knock-in reporter) PMID:15843411
- Dach1 (dachshund family transcription factor 1): (TS13, RNA in situ) PMID:10502109; (TS13, RNA in situ) PMID:9915577
- Cnn2 (calponin 2): (TS13, RNA in situ) PMID:18973680
- Nodal (nodal growth differentiation factor): (TS13, knock-in reporter) PMID:10411502; (TS13, knock-in reporter) PMID:15454269; 49 more
- Cfc1 (cryptic, EGF-CFC family member 1): (TS12, RNA in situ) PMID:12361961; (TS12, RNA in situ) PMID:11327798; 2 more
- Or52e19b (olfactory receptor family 52 subfamily E member 19B): (TS13, immunohistochemistry) PMID:26116001
- Cited1 (Cbp/p300-interacting transactivator with Glu/Asp-rich carboxy-terminal domain 1): (TS13, RNA in situ) PMID:9533950
- Septin9 (septin 9): (TS12, RNA in situ) PMID:12039034
- Tnnt2 (troponin T2, cardiac): (TS11, RNA in situ) PMID:11331973
- Acvr1 (activin A receptor, type 1): (TS12, immunohistochemistry) PMID:15531373
- Ephb2 (Eph receptor B2): (TS13, RNA in situ) PMID:7947319
- Sox12 (SRY (sex determining region Y)-box 12): (TS13, RNA in situ) PMID:20596238
- Mixl1 (Mix paired-like homeobox): (TS12, RNA in situ) PMID:10495285
- Hdnr (Hand2 downstream lncRNA): (TS13, RNA in situ) PMID:31784461
- Bmp5 (bone morphogenetic protein 5): (TS12, RNA in situ) PMID:10079236
- Hoxb1 (homeobox B1): (TS13, RNA in situ) PMID:1983472; (TS13, RNA in situ) PMID:1356009
- Igf2r (insulin-like growth factor 2 receptor): (TS11, knock-in reporter) PMID:9076684
- Hoxb9 (homeobox B9): (TS13, RNA in situ) PMID:2567250
- T (brachyury, T-box transcription factor T): (TS12, RNA in situ) PMID:10545241
- Hyal2 (hyaluronoglucosaminidase 2): (TS13, RNA in situ) PMID:20487527
- Mesp1 (mesoderm posterior 1): (TS11, RNA in situ) PMID:22698281
- Tbx20 (T-box 20): (TS12, RNA in situ) PMID:11118890; (TS13, RNA in situ) PMID:11118890; 1 more
- Bmpr1b (bone morphogenetic protein receptor, type 1B): (TS13, RNA in situ) PMID:19393343
- Irx5 (Iroquois homeobox 5): (TS13, knock-in reporter) PMID:24726282
- Mga (MAX gene associated): (TS13, knock-in reporter) PMID:29066359
- Stra6 (stimulated by retinoic acid gene 6): (TS13, RNA in situ) PMID:9203140; (TS13, RNA in situ) PMID:8792610
- Pou5f1 (POU domain, class 5, transcription factor 1): (TS11, immunohistochemistry) PMID:18213575
- Ptch1 (patched 1): (TS13, RNA in situ) PMID:9152005; (TS13, RNA in situ) PMID:8595881; 1 more
- Tmeff1 (transmembrane protein with EGF-like and two follistatin-like domains 1): (TS13, RNA in situ) PMID:11025219
- Nsa2 (NSA2 ribosome biogenesis homolog): (TS13, RNA in situ) PMID:14613977
- Wnt5a (WNT family member 5A): (TS11, RNA in situ) PMID:7915533
- Smad1 (SMAD family member 1): (TS13, immunohistochemistry) PMID:15196959
- Gata4 (GATA binding protein 4): (TS11, knock-in reporter) PMID:30530745
- Hoxd9 (homeobox D9): (TS13, RNA in situ) PMID:1676674
- Snai1 (snail family zinc finger 1): (TS12, RNA in situ) PMID:8610012; (TS13, RNA in situ) PMID:8610012; 2 more
- Dnaaf2 (dynein, axonemal assembly factor 2): (TS13, RNA in situ) PMID:31107948
- Gbx1 (gastrulation brain homeobox 1): (TS12, RNA in situ) PMID:12799077; (TS13, RNA in situ) PMID:12799077
- Hoxa1 (homeobox A1): (TS13, RNA in situ) PMID:1673098
- Ism1 (isthmin 1, angiogenesis inhibitor): (TS13, RNA in situ) PMID:24675886
- Hoxa4 (homeobox A4): (TS13, RNA in situ) PMID:2576400
- Ift38 (intraflagellar transport 38): (TS12, immunohistochemistry) PMID:23742838
- Sox4 (SRY (sex determining region Y)-box 4): (TS13, RNA in situ) PMID:20596238
- Plk1 (polo like kinase 1): (TS13, RNA in situ) PMID:20487527
- Rdh10 (retinol dehydrogenase 10 (all-trans)): (TS12, RNA in situ) PMID:17849458; (TS12, RNA in situ) PMID:17473173; 3 more
- Hmga1 (high mobility group AT-hook 1): (TS13, RNA in situ) PMID:20487527
- Smad9 (SMAD family member 9): (TS13, immunohistochemistry) PMID:15196959
- Hoxb4 (homeobox B4): (TS13, RNA in situ) PMID:2576400
- Smad5 (SMAD family member 5): (TS13, immunohistochemistry) PMID:15196959
- Twist1 (twist basic helix-loop-helix transcription factor 1): (TS13, RNA in situ) PMID:7547472; (TS13, RNA in situ) PMID:8573722; 1 more
- Tal1 (T cell acute lymphocytic leukemia 1): (TS11, RNA in situ) PMID:27383781
- Gdf1 (growth differentiation factor 1): (TS12, RNA in situ) PMID:24801048; (TS12, RNA in situ) PMID:18697220; 2 more
- Zic3 (zinc finger protein of the cerebellum 3): (TS12, RNA in situ) PMID:15261827
- Nkx3-2 (NK3 homeobox 2): (TS12, RNA in situ) PMID:9256352; (TS12, RNA in situ) PMID:10469600; 1 more
- Tpm2 (tropomyosin 2, beta): (TS13, RNA in situ) PMID:20487527
- Tcf21 (transcription factor 21): (TS13, RNA in situ) PMID:9733105
- Gli1 (GLI-Kruppel family member GLI1): (TS13, RNA in situ) PMID:9152005
- Sox11 (SRY (sex determining region Y)-box 11): (TS13, RNA in situ) PMID:20596238
- Hoxc9 (homeobox C9): (TS13, RNA in situ) PMID:24651482
- Aplnr (apelin receptor): (TS13, RNA in situ) PMID:20487527
- Tbx5 (T-box 5): (TS13, RNA in situ) PMID:42281473
- Tbx1 (T-box 1): (TS11, RNA in situ) PMID:14975726
- Rarb (retinoic acid receptor, beta): (TS12, RNA in situ) PMID:1353971; (TS13, RNA in situ) PMID:10842077; 1 more
- Tmed2 (transmembrane p24 trafficking protein 2): (TS13, RNA in situ) PMID:20178780
- Hhex (hematopoietically expressed homeobox): (TS13, RNA in situ) PMID:9389666; (TS12, RNA in situ) PMID:9389666
- Rarg (retinoic acid receptor, gamma): (TS12, RNA in situ) PMID:2161730

Further genes annotated to more specific terms (91):
Wnt2 Sema3a Cxcr4 Fgf8 Pias1 Fbln1 Isl1 Mki67 Mef2b Prrx2 Osr1 Mkks Myh6 Cdkn1b Notch1 Sema3c Apln Pias2 Ift25 Ccdc117 Prdm1 Fgfr1 Gli2 Zfp69 Cdx4
Prrx1 Prkcz Pskh1 Ctnnb1 Ccnd2 Meis1 Dync2h1 Mapk1 Myl2 Plvap Fn1 Myl7 Cc2d2a Adam12 Atoh8 Wdr1 Nkx2-6 Tbx18 Igf2 Gli3 Foxa2 Kif7 Ift140 Evc2 B9d1
Fut4 Mks1 Kit Mapk3 Pcsk6 Wnt4 Dact1 Dnah11 Evc Ccnd1 Lmo2 Arid3b Ift172 Shroom3 Hopx Pias4 Popdc2 Hes1 Ift74 Dppa3 Hoxa3 Mef2c Pgm1 Nkx2-5 Gcnt2
Pbx1 Nphp3 Ccdc39 Crabp2 Ccnd3 Armh4 Sufu Gata3 Sumo1 Ift27 Cdh2 Prdm6 Mtf2 Cracd Six2 Ift88

Identifier: EMAPA:16179
Parent terms: is a embryo mesoderm; part of trunk mesenchyme
Child terms with annotated genes: somatopleure (39); splanchnopleure (119)
